Organism: Homo sapiens
Source: DSigDB
Evidence: text mining of abstracts

Genes named with it (1):
- CXCR1 (C-X-C motif chemokine receptor 1): PMID 24950327, 24959967, 22339156, 24742135, 23778751

Compound: Dihydroxyborane
